# cell division precocious WBPhenotype:0001495

Organism: Caenorhabditis elegans
Source: WormEnrichr library Phenotypes WormBase 2018
Set type: genes associated with a phenotype

Genes (18):
- ama-1 (DNA-directed RNA polymerase II subunit RPB1)
- apr-1 (Adenomatous polyposis coli protein;Adenomatous polyposis coli protein-related protein 1)
- cki-1 (Cyclin-dependent kinase inhibitor 1)
- emb-5 (Suppressor of Ty 6 homolog)
- lin-28 (Protein lin-28)
- lin-42 (PAS domain-containing protein;Period protein homolog lin-42)
- med-1 (GATA-type domain-containing protein)
- med-2 (GATA-type domain-containing protein)
- mom-1 (Protein-serine O-palmitoleoyltransferase porcupine)
- mom-2 (Protein mom-2)
- mom-4 (Mitogen-activated protein kinase kinase kinase mom-4)
- mom-5 (Protein mom-5)
- R119.5 (Protein-L-isoaspartate O-methyltransferase domain-containing protein 1)
- taf-10 (Transcription initiation factor TFIID subunit 10)
- taf-4 (Transcription initiation factor TFIID subunit 4)
- taf-9 (Transcription initiation factor TFIID subunit 9)
- ttb-1 (Transcription initiation factor IIB)
- wrm-1 (Armadillo repeat-containing protein wrm-1)
